# transcription termination site sequence-specific DNA binding

Organism: Drosophila melanogaster
Source: Gene Ontology annotations
Aspect: molecular function
Evidence codes: IBA biological aspect of ancestor

Binding to a sequence of DNA that promotes termination by RNA polymerase. The transcribed region might be described as a gene, cistron, or operon.

Genes annotated directly (1):
- Setx (Senataxin): enables, IBA

Identifier: GO:0001147
Parent terms: is a transcription cis-regulatory region binding
